INSM1 (INSM transcriptional repressor 1)
Homo sapiens, ChEA3, GTEx co-expression library

Content: the 300 genes whose expression follows the factor's most closely across GTEx samples

Co-expressed genes (300):
CHST8, POMC, KSR2, TMEM63C, ABCC8, GNB3, ASIC4, UNC79, SCG5, LINC00632, NNAT, CELF3, PCSK1N, CHGB, SIX6, PHF21B, BAIAP3, TBX19, CELSR3, PRL, SEZ6L2, ATP8A2, RTL5, REC8, LHX3,
PTPRN, IGSF1, RIMBP2, AVPR1B, QSOX2, TTC3, P4HTM, AHI1, NSG1, MIR7-3HG, ARFGAP1, TMEM61, POU1F1, PLD3, PROP1, CRHR1, ZNF667, GPR50-AS1, VWA7, COL22A1, C19orf81, ARHGAP36, NEUROD4, PRR36, EME2,
FBXO16, GPR148, COL11A2, LINC01201, NLRP1, HTATSF1, LINC00665, TMEM179, ZSCAN1, TRPC3, RASD1, DPH1, PAXBP1-AS1, UNC80, SLC4A8, C2CD4A, UNC13A, CRMP1, LINC01567, PPP1R37, ZNF540, AP3B2, LRRC74BNL, MADD, GHSR,
MYO15A, WDR17, HFM1, ZNF157, GPR61, MEG9, CFC1, MATCAP1, CRYBA2, GH1, FAM163A, L3MBTL1, MXD4, ZFR2, SCG2, DMRTC1B, CTBP1, ATP6V0E2-AS1, ZNF10, GNAS, LINC01586, RAB3B, XKR7, DRD2, TMEM198,
CPT1C, FFAR4, KNDC1, C2orf15, TSPYL2, SPIRE2, CARMIL3, SLC25A14, C17orf107, GPR173, SLC22A17, NELFCD, SYT14, CUTA, OR10G3, SMIM18, GPR19, ZBTB49, RTBDN, CERK, RHBDD2, PCNX2, NPTX2, NPDC1, BRF1,
NISCH, AMPD2, MAPK8IP3, RAB26, GPR50, TCEAL6, TP53BP1, ICA1L, MIAT, GRM6, SLC7A14, AP1G2, GAL, LRP2BP, PLXNA3, RTEL1, CLDN9, PODXL2, FBXO31, MEG3, PCP4L1, PPIP5K1, TUSC3, SYNGAP1, TSC2,
PCLO, CFAP91, P3H3, LHB, MANEAL, CDRT4, TMC2, RALGDS, CBARP, PCDHA2, MIR770, MELTF-AS1, MBTPS1, CEP126, PHC1, CHD5, JAKMIP3, GHRHR, RGS11, BEX1, CAMK2N2, TERF2IP, RIC3, ZP1, SNCA-AS1,
DENND6B, AP3D1, ZDBF2, MAGEF1, SYT4, AGO3, DZIP3, PCBP3, TMEM175, LINC01776, ABHD10, RADX, NAT14, MAGED1, GCK, CUL7, MAP6, PRRT3, OTOS, CGA, TCEAL2, C21orf58, LHFPL4, GRIPAP1, IFT27,
SLC2A11, HARS1, TMEM120B, MARCHF9, MYT1, NAT16, GJB7, CACNA1B, BEGAIN, NALF1, BSCL2, AMER3, COG7, CITED1, CCR10, GPRASP1, PTOV1, CA8, CES4A, ZFYVE27, TNFRSF25, ADGRB3, NOL4, MCF2L, BPIFB3,
PLEKHA6, TMEM25, FOXO6, COL9A2, PARD6A, ASIC3, RING1, SPTBN4, NPBWR2, SYNE4, RALGPS1, REPS1, DTX3, PDZD7, BEX2, ZNF248, KIAA0513, TGFBR3L, SGSM2, ARFGEF3, TTBK1, CDH18, ACAP3, FBXO44, PPFIA3,
ACTL6B, GNG4, ASCL1, PKD1, ABHD16A, LMX1A, RBM4B, USP11, TRO, PEG10, RPS6KL1, GJD2, MAST1, NAALAD2, EID2B, CLASP2, CROCCP3, CLSTN3, GDI1, TUB, TUBGCP6, EMC10, GPR158, GOLGA3, STXBP1,
CDK5R2, SALL2, NAA40, KLC2, MEAF6, SLC6A17, NBEA, ZNF23, NTN5, ECE2, PRRT2, SLC25A27, VSX1, FLVCR1, IRGQ, SGSM1, NPHP4, RABL6, TPH2, FAM171A2, MTMR7, ZNF667-AS1, ATP13A2, AFF2, TNRC6A
